cell division site
Aspergillus nidulans FGSC A4, Gene Ontology annotations

The eventual plane of cell division (also known as cell cleavage or cytokinesis) in a dividing cell. In Eukaryotes, the cleavage apparatus, composed of septin structures and the actomyosin contractile ring, forms along this plane, and the mitotic, or meiotic, spindle is aligned perpendicular to the division plane. In bacteria, the cell division site is generally located at mid-cell and is the site at which the cytoskeletal structure, the Z-ring, assembles.

Identifier: GO:0032153
Synonyms: cell division plane
Parent terms: is a cellular anatomical structure
Child terms with annotated genes: cellular bud neck septin structure (2); equatorial microtubule organizing center (3); division septum (8); actomyosin contractile ring (13); medial cortex (11); cleavage apparatus septin structure (4); equatorial cell cortex (1)
Aspect: cellular component
Evidence codes: IBA biological aspect of ancestor; IEA electronic annotation

Genes annotated directly (1):
- ANIA_08874 (dynamin-related GTPase DNM1): is active in, IEA | located in, IEA

Genes annotated directly: is active in, IBA (20):
ANIA_00302, ANIA_00594, ANIA_00697, ANIA_01025, ANIA_01535, ANIA_03746, ANIA_04963, ANIA_05677, ANIA_06908, ANIA_07783, ANIA_08270, aspA, aspB, aspC, aspD, aspE, bud4, palI, rgd1, rom2

Genes annotated directly: is active in, IEA (17):
rho2 kin1 ANIA_07030 hymA cdcA ANIA_05686 myoA ANIA_05950 ANIA_03408 ANIA_02766 ANIA_01205 ANIA_08751 ANIA_06288 rho3 ANIA_08846 ANIA_00140 ANIA_04997

Genes annotated directly: located in, IEA (4):
- ANIA_04685 (putative RAS small monomeric GTPase (Rsr1))
- bimG
- nap1 (histone chaperone NAP1)
- sepA

Further genes annotated to more specific terms (26):
- ANIA_05592 (Rho family guanine nucleotide exchange factor CDC24)
- ANIA_03815 (protein spaA)
- acnA
- sec24
- ANIA_00673 (actin-related protein 2)
- ANIA_04867 (protein gcpC)
- ANIA_08831 (amphiphysin-like protein RVS161)
- ANIA_04189 (putative mitogen-activated protein kinase kinase mkkA)
- ANIA_09463 (putative Ras GTPase activating protein)
- pfy1 (profilin)
- ANIA_07760 (BAR and SH3 domain-containing protein)
- mipA
- ANIA_06732 (putative cytokinesis EF-hand protein Cdc4)
- ANIA_04085 (protein phosphatase 2A structural subunit TPD3)
- ANIA_06341 (coronin)
- rhoC
- capA (adenylate cyclase-binding protein)
- ANIA_04706 (type II myosin)
- ANIA_05873 (protein gcpB)
- ANIA_07576 (GTPase-activating protein LRG1)
- ANIA_10061 (exocyst complex component Sec10 family protein)
- ANIA_02516 (amphiphysin)
- ANIA_07707 (alpha-actinin, sarcomeric (f-actin cross linking protein))
- ANIA_03691 (putative AAA family ATPase)
- ANIA_02447 (protein artE)
- ANIA_11104 (WASP family protein)
